poly(A)-specific ribonuclease activity
Danio rerio, Gene Ontology annotations

Catalysis of the exonucleolytic cleavage of poly(A) to 5'-AMP.

Identifier: GO:0004535
Synonyms: poly(A)-specific RNase activity
Parent terms: is a 3'-5'-RNA exonuclease activity
Aspect: molecular function
Evidence codes: IBA biological aspect of ancestor; IEA electronic annotation; ISS sequence or structural similarity

Genes annotated directly (8):
- cnot6a (CCR4-NOT transcription complex, subunit 6a): enables, IEA
- cnot6l (CCR4-NOT transcription complex subunit 6 like): enables, IEA; ISS; IBA
- cnot7 (CCR4-NOT transcription complex, subunit 7): enables, IEA; ISS; IBA
- nocta (nocturnin a): enables, IEA; IBA
- noctb (nocturnin b): enables, IEA; IBA
- pan2 (poly(A) specific ribonuclease subunit PAN2): contributes to, IBA | enables, IEA
- parn (poly(A)-specific ribonuclease (deadenylation nuclease)): enables, IEA
- pde12 (phosphodiesterase 12): enables, IBA; IEA
